TFCP2 (transcription factor CP2)
Homo sapiens, ChEA3 tissue library, ovary

Content: genes co-expressed with the factor in samples of this tissue

Co-expressed genes (300):
KCNIP2, UBE2Q2P2, LRP8, CH17-39B16.5, HNRNPKP5, RP11-489M13.1, POGLUT2P1, RP11-589F4.2, GYG2P1, OLFML2B, RNF5P1, DNAJC17, LEP, STX6, LA16C-431H6.6, MTND4P14, AMER3, IQSEC2, WDR27, SLC47A1P1, AC002075.3, ODAPH, ADGRD2, SLC2A3P4, RP11-2H8.4,
ZNF169, ZNF862, HRC, TRIM31, SANBR, RP11-214K3.5, OSTCP5, REDIC1, KRTAP5-11, AC005251.3, THSD7A, CTD-2228K2.1, BRD1, TMIGD2, RP11-1134I14.2, RTL1, CTD-3107M8.1, IQCF2, RP11-618I10.2, RP11-621H8.2, TRPM4, BORCS5, CTAGE9, CCDC159, DSC2,
RP11-629O19.1, NRBF2P4, MARK2P13, RP11-360K13.2, RP11-286B5.1, RP11-728L1.1, MS4A6E, OR7E163P, FNTAP1, PRPF38AP2, UBE2Q2P16, HMGB1P1, RP3-407E4.4, CCL17, ATXN2L, B3GNT6, TVP23A, EIF4A2P1, LL0XNC01-131B10.2, COL28A1, RP11-266L9.6, PLCD4, SP1, LIAS, FARP2,
AC016561.1, RP11-66N5.2, TBC1D3JP, NFYAP1, PCDHGB6, CRYZP2, DPY19L1P1, AP3B2, SETD2, RP11-536P16.5, CSRNP2, RP3-509I19.1, SLFN12L, RP3-476K8.4, TEX13A, CHGB, TBCAP1, AC005822.1, TCEA1P4, PFN1P8, AC006033.22, MTX2, HMGB3P4, RP11-723O4.6, RP11-648O15.1,
RP11-358L22.2, ESRRAP1, RP11-254B13.4, TRBVA, RP11-795F19.5, C22orf46P, AC005102.1, DRC3, ZNF415, RPS3AP35, SMIM8, RP11-792A8.1, GRIK1, ENPP7P8, HSP90AB7P, RP11-337A23.5, MTND5P28, CTDSP2, CPQ, KRTAP5-1, CLK2P1, RP11-562I5.1, PRDX3P1, ABCB10P3, CBLB,
GOLGA2P3Y, RP11-123K3.4, SIDT2, RP11-88E18.1, RP11-47F1.1, TIPE3, KCTD18, PEX5, USP8P1, RP11-266L9.3, EEF1DP7, MARK3, SIN3A, ALDH3A1, EP400P1, MRRFP1, ZNF480, RPL3P6, CPLX3, STK11, ATP1B4, MED28P7, CTD-2593A12.4, CTD-2012J19.1, PRORY,
ST13P20, RP11-351I21.7, HEPACAM2, RP11-82O19.2, MTND1P29, RP11-46A10.6, TMEM234, RP11-583F2.1, HSPE1P10, OR5AP2, PTMAP6, GIPR, AC092641.2, CNPY3, PNPLA1, BANF2, TRAPPC14, SYT14P1, SIPA1L2, RP11-185N2.1, INPP4A, ZACN, TRBV5-2, RP11-457K10.2, VWC2,
HNRNPUP1, WI2-89927D4.1, HNRNPA1P17, RP11-795H16.2, ZSWIM5, RP3-437C15.1, RP11-420H19.2, TCEAL6, FAM90A22, CTD-2179L22.1, SLC17A8, TPH2, RP11-687F6.4, SYS1-DBNDD2, FGF10, FGF11, GLP1R, CASP9, SUMO4, IAPP, EHD3, RSPO1, PPBP, NENFP1, TRIM15,
SLC8B1, SNX25P1, OS9, AC068522.4, SDCBPP1, HMGB3P27, LA16C-60G3.8, EEF2K, NMNAT1P5, RP11-510I21.1, RP11-74K11.1, RPL19P18, CFLAR, UHRF2P1, SYNGAP1, LTBP2, FAM161B, RP11-535M15.2, MAP1LC3A, RPL22P11, METTL3, ZSCAN26, P2RY8, ANKS1A, RP11-894J14.5,
SGSM3, SETP9, RAB40AL, SH3GL1P2, CLK2, TARS3, PCDHGA10, CIDEC, KLHL38, AC004945.1, ANGPTL1, DASS-23B5.1, AC006116.22, LTV1P1, GPKOW, ZNF397, PKP1, TRERF1, THEMIS, RP11-619A10.1, RASAL1, FAM90A20, RP11-668G10.2, KDM3A, PRND,
SMARCC2, RP11-346M5.1, SPATA31F2P, RAC1P1, IL10RA, TRMT44, GPR78, RP11-214O14.1, CHMP7, RP11-1396O13.2, CEACAM1, RDH8, IDSP1, RP11-351I21.6, AC073264.10, BRDT, PRLHR, OR2A2, ATP8B3, CNNM2, FAM184A, HIF3A, NMD3P1, OSTCP6, FRG2,
ZNF101P2, DNAJC14, AFDN, CDK11A, EXOC8, SLFN5, TMEM106A, SLC35G5, PHKA1P1, RP11-266K4.1, AC007679.4, FMO8P, L3MBTL1, MAP7, IP6K1, RP11-54F2.1, KMT2D, BTLA, MEGF8, SH3PXD2A, KNTC1, AC006427.2, PPP1R3C, ZNF776, ZNF767P
